microRNA set: glutamate dehydrogenase (NAD+) activity (GO:0004352)
Species: Mus musculus
Database: miEAA, GO Annotations indirect mature

microRNAs (2):
- mmu-miR-758-3p
- mmu-miR-15a-5p
